Gene set: Familial Epilepsies
Species: Homo sapiens
Database: Enrichr library DisGeNET
Set type: genes associated with a disease
Resource: https://www.disgenet.org

Genes (12):
CACNB4, CHRNA4, CLCN2, FIG4, GABRG2, HCN2, HTC2, KCNQ3, LGI1, PCDH19, SCN1A, SCN1B
